Organism: Mus musculus
Source: miEAA, GO Annotations indirect mature

microRNAs (6):
- mmu-miR-31-5p
- mmu-miR-219a-5p
- mmu-miR-223-3p
- mmu-miR-340-5p
- mmu-miR-362-5p
- mmu-miR-150-5p

microRNA set: negative regulation of platelet activation (GO:0010544)
